Gene set: pancreatitis
Species: Homo sapiens
Database: Harmonizome dataset HPO Gene-Disease Associations
Description: Inflammation of the pancreas.. INFLAMMATION of the PANCREAS. Pancreatitis is classified as acute unless there are computed tomographic or endoscopic retrograde cholangiopancreatographic findings of CHRONIC PANCREATITIS (International Symposium on Acute Pancreatitis, Atlanta, 1992). The two most common forms of acute pancreatitis are ALCOHOLIC PANCREATITIS and gallstone pancreatitis. (Experimental Factor Ontology, EFO_0000278)
Link: http://compbio.charite.de/hpoweb/showterm?id=HP:0001733
Set type: phenotype
Association: gene-phenotype associations by mapping disease genes to disease phenotypes
Measurement: association by data aggregation

Genes (56):
ABCB4, ACTG2, AGPAT2, AP2S1, APOC2, ATP8B1, BCKDHA, BCKDHB, BSCL2, C4A, CASR, CAV1, CBS, CDC73, CTLA4, DBT, FOS, G6PC1, GNA11, HLA-B, HLA-DPB1, IL10, IL12RB2, IL23R, LMNA,
LPL, MEFV, MMUT, MT-CO1, MT-CO2, MT-CO3, MT-ND1, MT-ND4, MT-ND5, MT-ND6, MT-TF, MT-TH, MT-TL1, MT-TQ, MT-TS1, MT-TS2, MT-TW, NOD2, PCCA, PCCB, PRSS1, PRTN3, PTPN22, REG1A, SLC25A13,
SLC37A4, SLC7A7, SPINK1, STAT4, TLR4, XPNPEP3
